# MYF6 (myogenic factor 6)

Organism: Homo sapiens
Source: TFLink, small-scale evidence

Targets (1):
- ACACB (acetyl-CoA carboxylase beta): electrophoretic mobility shift assay, inferred by curator [HTRI, TRRUST]; PMID 29087512, 22900683, 11076940
